# nucleus (part 8 of 9)

Organism: Mus musculus
Source: Gene Ontology annotations
Aspect: cellular component
Further genes annotated only to more specific terms: 3701
Evidence codes: EXP inferred from experiment; IBA biological aspect of ancestor; IC inferred by curator; IDA direct assay; IEA electronic annotation; IEP expression pattern; IGI genetic interaction; IMP mutant phenotype; IPI physical interaction; ISA sequence alignment; ISO sequence orthology; ISS sequence or structural similarity; NAS non-traceable author statement; TAS traceable author statement

A membrane-bounded organelle of eukaryotic cells in which chromosomes are housed and replicated. In most cells, the nucleus contains all of the cell's chromosomes except the organellar chromosomes, and is the site of RNA synthesis and processing. In some species, or in specialized cell types, RNA metabolism or DNA replication may be absent.

Genes annotated directly, continued:
- Mybl2 (Myb proto-oncogene like 2): is active in, IBA | located in, IDA PMID:11114719; IDA PMID:19796622; IEA
- Prdm14: is active in, IBA | located in, IDA (part of early embryonic cell (metazoa); part of 4-cell stage embryo) PMID:24183668; IEA
- Polk: is active in, IBA | located in, IDA PMID:12555660; ISS; IEA; ISO
- Ildr1: located in, EXP PMID:28785060; IEA
- Magi1: located in, IDA PMID:9395497; IEA
- Fam220a: is active in, IBA | located in, IDA PMID:23917203; IDA PMID:26026268; IEA
- Hand1 (heart and neural crest derivatives expressed 1): is active in, IBA | located in, IDA PMID:15509787; IDA PMID:19144722; ISO; IEA
- Bag5: is active in, IBA | located in, ISS (part of cerebral cortex neuron); IEA; ISO
- Per2 (period circadian clock 2): is active in, IBA | located in, IDA PMID:11889036; IPI with Cry2 PMID:15689618; IDA PMID:15860628; IDA PMID:22208286; 5 more
- Stat2: is active in, IBA; ISO | located in, IDA PMID:12634107; ISS; IEA; ISO
- Hmg20a: is active in, IBA | located in, IDA PMID:22570500; IEA
- Klf9: is active in, IBA | located in, IDA PMID:15117941; ISS; IEA; ISO
- Esx1: located in, IDA PMID:19796622; IEA; ISO
- Sirt2: is active in, IBA; ISO | located in, IDA PMID:19037106; IDA PMID:24334550; EXP PMID:24460154; ISS; 2 more
- Sptbn1: located in, IDA PMID:12543979; IEA
- Smad2: is active in, ISO | located in, IDA PMID:11160896; IDA PMID:14691138; IDA PMID:21145499; IDA (part of sensory neuron; part of trigeminal ganglion) PMID:21300867; 4 more
- C9orf72: located in, IDA PMID:24549040; IDA PMID:26408000; IDA PMID:27476503; IEA; 1 more
- Nxt2: located in, IDA PMID:16790844; IEA
- Pou6f1 (POU domain, class 6, transcription factor 1): located in, IDA PMID:15024082; IEA
- Areg: located in, IDA PMID:8588926
- Nhlrc1: is active in, IBA | located in, IDA PMID:17908927; ISS; IEA; ISO
- Csnk2a2: is active in, IBA | located in, EXP PMID:28355567; IEA; ISO
- Mapk9: is active in, IBA | located in, IC PMID:10811224; EXP PMID:29153991; IEA; ISO
- Cenpc1: located in, NAS PMID:36085283; IEA; ISO
- Sycp2 (synaptonemal complex protein 2): located in, EXP PMID:16717126; IEA; ISO
- Ebf1: is active in, IBA | located in, IDA PMID:14594818; EXP PMID:1915300; IDA PMID:22194471; IEA
- Fktn: located in, EXP PMID:29416295; ISS; IEA; ISO
- Cdc5l: located in, EXP PMID:10570151; ISS; IEA; ISO
- Frat1: located in, IDA (part of embryonic stem cell) PMID:22064483; ISO
- Cep290: located in, EXP PMID:16632484; EXP PMID:16682973; ISS; IEA; 1 more
- Cul4b: is active in, IBA; IEA; ISO | located in, NAS PMID:22118460; EXP PMID:24357321; IEA; ISO
- Ankrd1: is active in, IBA | located in, IDA PMID:9382869; IEA; ISO
- Cilk1: is active in, IBA | located in, EXP PMID:15988018; IDA PMID:25243405; IEA; ISO
- Rabl6 (RAB, member RAS oncogene family-like 6): is active in, IBA | located in, IEA; ISO PMID:17962191
- Sprr2a1: located in, IDA PMID:19301398
- Ppp2r3c: located in, EXP PMID:12167160; IEA; ISO
- Nos3: is active in, IBA | located in, IDA PMID:11732991; ISO
- Kmt2c: located in, IEA; ISS; ISO; ISO PMID:17500065
- Vrk1: is active in, IBA | located in, IDA PMID:14645249; EXP PMID:9521809; IEA; ISO
- Zfp518a: is active in, IBA | located in, EXP PMID:25680957; IEA
- Npas3: is active in, IBA | located in, IDA PMID:15347806; ISS; IEA; ISO
- Barhl1 (BarH like homeobox 1): is active in, IBA | located in, IDA PMID:18212062; IEA
- Pin1: is active in, IBA | located in, IDA PMID:22645310; IDA PMID:29686383; IEA; ISO
- Has3: part of, IDA PMID:24057227
- Zfp36l1: located in, IDA PMID:11796723; IEA; ISO
- Dnmt3a: is active in, IBA | located in, IDA PMID:14752048; EXP PMID:20547484; IDA PMID:20577743; ISS; 2 more
- Rabgap1l: located in, ISO PMID:16923123
- Traf3ip2: is active in, IPI with Srsf1 PMID:29563620
- Dppa4: is active in, IBA | located in, IDA PMID:21896782; IEA
- Nelfcd: is active in, IEA; ISO | located in, IEA; ISS; ISO
- Scg5: is active in, IDA PMID:27914912
- Rbm46: is active in, IBA | located in, IDA PMID:25397698
- Itgam: located in, IDA PMID:15138196
- Resf1 (retroelement silencing factor 1): is active in, IBA | located in, IMP PMID:29728365; IEA
- Phf19: is active in, IBA | located in, EXP PMID:22438827; EXP PMID:23104054; EXP PMID:23160351; IEA; 1 more
- Dclk3: is active in, IBA | located in, IDA PMID:16684769; IEA
- Meiob: is active in, IBA | located in, EXP PMID:24068956; EXP PMID:24240703; ISS; IEA; 1 more
- Nfkbil1: is active in, IDA PMID:22024480; IBA | located in, IEA; ISO
- Anapc1 (anaphase promoting complex subunit 1): located in, IDA PMID:14744933; IEA
- Plscr2: located in, IDA PMID:12509439; ISO
- Xrcc4: is active in, ISO | located in, IEA; ISS; ISO
- Brd2 (bromodomain containing 2): is active in, IBA | located in, IDA (part of neuroblast (sensu Vertebrata); part of future spinal cord) PMID:15063089; IDA (part of neuroblast (sensu Vertebrata); part of dorsal root ganglion) PMID:15063089; IDA (part of neuroblast (sensu Vertebrata); part of hindbrain) PMID:15063089; IEA; 1 more
- Taf11: located in, IDA PMID:18722179; IEA; ISS; ISO
- Xrcc5: located in, IDA PMID:12604618; IEA; ISS; ISO
- Fabp5: is active in, IBA | located in, IDA PMID:17512406; IEA; ISO
- Apbb1: is active in, IBA | located in, IDA PMID:17121854; IEA; ISO
- Mysm1: located in, EXP PMID:26474655; EXP PMID:30405132; ISS; IEA; 1 more
- Klhl31: is active in, IBA | located in, IDA PMID:18719355; IEA; ISO
- Cavin1: located in, IDA PMID:25514038; IDA PMID:27528195; IEA; ISO; 1 more
- Smc6: is active in, IBA; ISO | located in, EXP PMID:11408570; IDA (part of embryonic stem cell; existence starts and ends during mitotic interphase) PMID:26919979; ISS; IEA; 1 more
- Fgf13 (fibroblast growth factor 13): is active in, IBA | located in, IDA PMID:10644718; IDA (part of regular ventricular cardiac myocyte) PMID:21817159; IDA PMID:22726441; IDA (part of neural stem cell) PMID:34010636; 4 more
- Eef1d: located in, IDA (part of neuron) PMID:21597468; IEA; ISO
- Snrnp70: located in, ISS; IEA; ISO; ISS PMID:18559850
- Zfp326: is active in, IBA | located in, IDA (part of fibroblast) PMID:10798446; IDA (part of fibroblast) PMID:9809746; IEA
- Mapt: located in, IDA (part of CNS neuron (sensu Vertebrata); part of hippocampus) PMID:20338169; IDA (existence overlaps cellular response to heat; existence overlaps protein dephosphorylation; part of cerebral cortex neuron; existence overlaps cellular response to hydrogen peroxide; existence overlaps protein dephosphorylation) PMID:21131359
- Neurog3 (neurogenin 3): is active in, IBA | located in, IDA PMID:12921743; IDA PMID:17928203; IEA; ISO
- Mllt10 (myeloid/lymphoid or mixed-lineage leukemia; translocated to, 10): is active in, IBA | located in, IEA; ISO PMID:15851025
- Creb3l1: is active in, IDA (part of astrocyte) PMID:37178686; IBA | located in, IDA (existence overlaps response to endoplasmic reticulum stress) PMID:15665855; IDA PMID:19767743; IEA; ISO
- Rbm8a: located in, IDA PMID:11030346; NAS PMID:21289489; IEA; ISS; 1 more
- Zbtb17: is active in, IBA | located in, IDA PMID:18045875; IEA
- Ghr: located in, IDA (part of early embryonic cell (metazoa); part of 2-cell stage embryo) PMID:9144201; IDA (part of early embryonic cell (metazoa); part of 4-8 cell stage embryo) PMID:9144201; IDA (part of early embryonic cell (metazoa); part of embryo) PMID:9144201
- Brat1: is active in, IBA; ISO | located in, IDA PMID:25631046; ISS; IEA; ISO
- Magee1: is active in, IBA | located in, IDA PMID:14623885; IEA
- H2az1: is active in, IBA | located in, IDA PMID:10716735; EXP PMID:12660166; IEA; ISO; 1 more
- Rad54l2: is active in, IBA | located in, IDA PMID:12058073; IDA PMID:15199138; IEA; ISO
- Clk3: is active in, IBA | located in, IDA PMID:9307018; IEA; ISO
- Peg3: is active in, IBA | located in, IDA PMID:11260267; IEA
- Kpna4: is active in, IBA | located in, IDA (part of spermatid) PMID:23773962; ISS; IEA
- Macroh2a1 (macroH2A.1 histone): is active in, IDA PMID:28991266; IBA | located in, IDA PMID:12419249; EXP PMID:15564378; IDA PMID:25526730; EXP PMID:9634239; 2 more
- Rbpjl (recombination signal binding protein for immunoglobulin kappa J region-like): is active in, IBA | located in, IDA PMID:10502683; IC PMID:9111338; IEA
- Gcna: located in, EXP PMID:27718356; IEA
- Mapkapk2: is active in, IBA | located in, IDA PMID:15538386; IDA PMID:9628873; IEA; ISO
- Egr1: is active in, IBA | located in, IDA PMID:11100120; IDA PMID:12689920; EXP PMID:15958557; IDA PMID:18323529; 5 more
- Kdm4d: is active in, IBA | located in, IDA PMID:24550317; IEA; ISO
- Cenpl: located in, NAS PMID:36085283; IEA
- Nfe2l2: is active in, IBA; ISO | located in, EXP PMID:12032331; IDA PMID:14517290; IDA (existence overlaps response to endoplasmic reticulum stress) PMID:14517290; EXP PMID:14517554; 8 more
- Wdr82: located in, IDA (part of 4-8 cell stage embryo) PMID:21123813; IDA (part of compacted morula) PMID:21123813; ISS; IEA; 1 more
- Src: located in, IDA PMID:12615910; IDA PMID:24841674; IEA; ISO
- Aff4: located in, IDA (part of Sertoli cell; part of seminiferous tubule) PMID:16024815; EXP PMID:22195968; IEA; ISO
- Zfp609: is active in, IBA | located in, EXP PMID:28041881; ISS; IEA; ISO
- Dach1 (dachshund family transcription factor 1): is active in, IBA | located in, IDA PMID:11025202; IDA (part of epithelial cell; part of early nephron) PMID:11543628; IDA PMID:12203718; IDA (part of olfactory placode) PMID:16024294; 2 more
- Gata3: is active in, IBA | located in, IDA (part of epithelial cell; part of cochlear duct epithelium) PMID:10447238; IDA (part of labyrinth supporting cell; part of organ of Corti) PMID:10447238; IDA (part of Deiter's cell; part of organ of Corti) PMID:10447238; IDA PMID:12923059; 9 more
- Eif2s1: located in, IDA PMID:12388085
- Hopx: is active in, IBA | located in, IDA PMID:12297045; IDA PMID:16410412; IEA; ISO; 1 more
- Traf7: is active in, IBA | located in, IDA PMID:16162816; IEA; ISO
- Isl1: is active in, IBA | located in, IDA (part of future spinal cord) PMID:10536059; IDA (part of spinal cord) PMID:10536059; IDA (part of ameloblast) PMID:12900460; IDA PMID:14664703; 10 more
- Hesx1: is active in, IDA PMID:17931718; IBA | located in, IDA PMID:17931718; IEA; ISO
- Rcc2 (regulator of chromosome condensation 2): located in, IDA PMID:25074804; ISS; IEA; ISO
- Hoxa1: is active in, IBA | located in, EXP PMID:29465778; IEA
- Mnx1: is active in, IBA | located in, EXP PMID:10471502; IDA (part of motor neuron; part of spinal component of peripheral nervous system) PMID:17042795; IDA PMID:23610558; IEA
- Myb: is active in, IBA | located in, IDA PMID:12628004; IDA PMID:16162816; IDA (part of erythrocyte; part of blood) PMID:16847320; NAS PMID:20829347; 2 more
- Gabpa (GA repeat binding protein, alpha): is active in, IMP (part of myotube) PMID:17325042; IBA | located in, IDA PMID:11004506; IDA PMID:15361867; IEA; ISO PMID:9857059
- Pih1d1 (PIH1 domain containing 1): located in, IDA PMID:17335777; IEA; ISO
- Slbp: located in, IDA PMID:15358832; ISS; IEA; ISO
- Mt3: is active in, IBA | located in, ISS
- Srsf2: located in, IDA PMID:11641275; IDA PMID:11739632; IDA (part of retina) PMID:26013685; ISO; 1 more
- Thoc2 (THO complex 2): located in, IDA PMID:24315442; ISS; IEA; ISO
- Usp8: located in, EXP PMID:16944949; IEA
- Zic1 (zinc finger protein of the cerebellum 1): is active in, IBA | located in, IDA PMID:11238441; IDA PMID:15207726; IEA; ISO
- Esr1: is active in, IBA; ISO | located in, IDA (part of columnar/cuboidal epithelial cell; part of mammary gland epithelium) PMID:11897499; IDA (part of ovary) PMID:12845704; IDA (part of amygdala) PMID:14502087; IDA (part of amygdala) PMID:14552897; 5 more
- Mre11a: located in, IDA PMID:12687013; IDA PMID:15364958; NAS PMID:18171670; IEA; 2 more
- Rspo1: located in, IDA PMID:14732490; IEA
- Ipo5: is active in, IBA | located in, IDA PMID:17143267; IDA PMID:22730302; IEA
- Taf5l (TATA-box binding protein associated factor 5 like): located in, IDA PMID:31005419; IEA; ISO
- Lhx3: is active in, IBA | located in, IEA; ISO PMID:19797899
- Hoxa2: is active in, IBA | located in, IDA (part of spinal cord) PMID:10536059; IDA (part of diencephalon) PMID:11209945; IDA (part of hypothalamus) PMID:11209945; IDA (part of thalamus) PMID:11209945; 1 more
- Nfat5 (nuclear factor of activated T cells 5): is active in, IBA | located in, EXP PMID:10377394; IDA PMID:10860829; IDA PMID:11934689; ISO; 1 more
- Nr1i2: is active in, IBA | located in, IDA PMID:25065623; IEA; ISO
- Zfp354c: is active in, IBA | located in, IDA (part of mesenchymal stem cell) PMID:12070276; ISS; IEA; ISO
- Trim11: located in, IDA PMID:11331580; IDA PMID:18628401; IEA; ISO
- Nfkbiz: is active in, IDA PMID:15618216; IDA PMID:29934320; IBA | located in, IDA PMID:11086164; EXP PMID:11356851; IEA; ISO
- Aurkaip1 (aurora kinase A interacting protein 1): located in, ISS; IEA; ISO; ISO PMID:12244051
- Gmnn: is active in, IBA | located in, IDA PMID:9671596; ISS; IEA; ISO; 1 more
- Fancd2: is active in, IBA | located in, IDA PMID:24001775; IEA; ISO
- Rybp: is active in, IBA | located in, IDA PMID:10919273; EXP PMID:17070805; IDA PMID:22770845; IEA; 1 more
- Zranb1: is active in, ISS; IBA; ISO | located in, ISO; ISS; IEA
- Srebf1 (sterol regulatory element binding transcription factor 1): is active in, IBA; ISO | located in, IDA PMID:11090130; IDA PMID:21459323; IDA PMID:22331133; EXP PMID:8833906; 3 more
- Pcf11: is active in, ISS; ISO | located in, ISS; IEA
- Taf8: located in, EXP PMID:11076765; IEA; ISS; ISO
- Fignl1: is active in, IBA | located in, IDA PMID:17352653; ISS; IEA; ISO
- Platr15: is active in, IDA PMID:26048247
- Ppm1g: located in, IDA PMID:9271424; IEA
- Colec10: located in, NAS PMID:12450124
- Atf7ip: is active in, IBA | located in, EXP PMID:10777215; ISS; IEA; ISO
- Sirt6: is active in, IBA; ISO | located in, IDA PMID:15795229; EXP PMID:16439206; IEA; ISO | part of, IDA PMID:24063863
- Nap1l3: is active in, IBA | located in, EXP PMID:11161794; IEA; ISO
- Dzip1: located in, EXP PMID:15081113; IEA; ISO
- Plscr1: located in, IDA PMID:17590392; ISS; IEA; ISO
- Mdfic: is active in, IBA | located in, IDA PMID:15465018; ISS; ISO
- Agap3: is active in, IBA | located in, IDA PMID:16461359
- Skor1: is active in, IBA | located in, IDA PMID:15528197; IEA
- Casp3: is active in, ISO | located in, IDA PMID:22358842; IEA; ISO
- Cenpq: is active in, IBA | located in, NAS PMID:36085283; IEA
- Noc2l: located in, ISO; ISA PMID:16322561
- Rad52: is active in, IBA | located in, IEA; ISO PMID:19506022
- Rfx6: is active in, IBA | located in, IDA PMID:20148032; IEA; ISO
- Ascl1: located in, IDA (part of neuroendocrine cell; part of left lung lobar bronchus) PMID:10952889; IDA (part of neuroendocrine cell; part of right lung accessory lobe lobar bronchus) PMID:10952889; IDA (part of neuroendocrine cell; part of right lung caudal lobe lobar bronchus) PMID:10952889; IDA (part of neuroendocrine cell; part of right lung cranial lobe lobar bronchus) PMID:10952889; 6 more
- Grm1 (glutamate receptor, metabotropic 1): located in, IDA PMID:15579147
- Ascl3: located in, IDA PMID:11784080; IEA
- Lpin1: is active in, IBA | located in, IDA PMID:11138012; EXP PMID:16049017; EXP PMID:17105729; EXP PMID:19753306; 4 more | part of, IDA PMID:26475860
- Ep300: is active in, ISO | located in, IEA; ISS; ISO; ISS PMID:9194565
- Bex3: located in, EXP PMID:11830582; IEA
- Rnf7: is active in, IBA; ISO | located in, IDA PMID:10082581; ISS; IEA
- Ogg1: is active in, IBA | located in, IMP PMID:10557315; IEA; ISO PMID:19506022
- Nostrin: located in, IDA PMID:16171775; IEA
- Setd1b: located in, IDA (part of inner cell mass) PMID:24550110; IDA (part of trophectoderm) PMID:24550110; ISS; IEA; 1 more
- Dnajc1: located in, TAS PMID:14668352
- Zfp747: is active in, ISO | located in, IEA
- P2rx6: located in, IDA PMID:25874565; IEA
- Yap1: is active in, IDA PMID:26902285; IDA (part of oocyte) PMID:26902285; IDA (part of trophectodermal cell) PMID:26902285; IDA PMID:38787854; 1 more | located in, IDA (part of keratinocyte) PMID:18369314; IDA PMID:19004856; IDA (part of 4-8 cell stage embryo) PMID:19289085; IDA (part of trophectoderm) PMID:19289085; 17 more
- Syce2: located in, IDA PMID:22863743; IEA
- Tunar: located in, IDA PMID:24530304
- Hdac2: located in, IDA (part of early embryonic cell (metazoa); part of embryo) PMID:20720167; IDA PMID:22770845; IDA PMID:28053041; NAS PMID:28554894; 3 more
- Smc2: is active in, TAS PMID:20139420 | located in, IEA; ISO
- Fbl: located in, IDA PMID:32017896; IEA; ISO
- Gcm2 (glial cells missing homolog 2): is active in, IBA | located in, IDA (part of fibroblast) PMID:14573516; IDA PMID:9770492; ISS; IEA; 1 more
- Agtpbp1: is active in, IBA | located in, IDA PMID:11083920; IEA; ISO
- Psma4: is active in, IBA; IEA; ISO | located in, EXP PMID:22078707; IEA; ISO
- Eqtn: located in, IDA PMID:16831425; IEA
- Sox8: is active in, IBA | located in, IDA PMID:12782625; IDA PMID:18342849; IEA; ISO
- Slfn14: located in, IDA PMID:25996083; ISS; IEA; ISO
- Gps1: located in, EXP PMID:17276034; IEA; ISO
- Pip5k1a: located in, IDA (part of fibroblast) PMID:15870270; ISS; IEA; ISO
- Cand2: is active in, IBA | located in, IDA PMID:10441524; IEA
- Bnc1: is active in, IBA | located in, IDA (part of hair follicle cell; part of hair bulb) PMID:9810705; IEA; ISO
- Eif4enif1: is active in, IBA | located in, IDA (part of granulosa cell; part of ovary) PMID:16343815; ISS; IEA; ISO
- Ankrd6: located in, IDA PMID:19591803
- Zfp809: is active in, IBA | located in, IDA PMID:19270682; IEA
- Dntt: is active in, IBA | located in, EXP PMID:11136823; TAS PMID:11938351; EXP PMID:7556063; ISS; 2 more
- Brd3: is active in, IBA | located in, EXP PMID:21536911; IEA; ISO
- Socs7 (suppressor of cytokine signaling 7): located in, EXP PMID:15242778; IEA; ISO
- Trib3 (tribbles pseudokinase 3): is active in, IBA | located in, IDA PMID:12749859; EXP PMID:22977230; IEA; ISO
- Lmnb1: located in, IDA PMID:12714744; IDA PMID:21503901; IDA (part of T cell) PMID:21874024; IDA PMID:23028340; 2 more
- Nelfe: is active in, IEA; ISO | located in, EXP PMID:31399344; IEA; ISO
- Pim1: located in, EXP PMID:1825810; IEA; ISO
- Nubp1: located in, EXP PMID:23807208; IEA
- Hexd: located in, IDA PMID:19040401; IEA
- Rhob: located in, IDA PMID:14597666; IEA
- Gli1: is active in, IDA PMID:19015273; IBA; ISO | located in, IDA PMID:11717126; IDA PMID:16254602; IDA PMID:16316410; IDA (part of epidermis) PMID:16489008; 5 more
- Rb1cc1: located in, IDA PMID:12095676; IEA; ISO; ISS PMID:11207567
- Ssxa1: is active in, IBA | located in, EXP PMID:21725589; IEA; ISO
- Gem (GTP binding protein overexpressed in skeletal muscle): located in, IDA PMID:18480465
- Zfp219 (zinc finger protein 219): is active in, IBA | located in, IDA PMID:20940257; IEA; ISO
- Naif1: is active in, IBA | located in, IEA; ISO; ISS PMID:16378748
- Zfp91: is active in, ISS; IBA; IEA; ISO | located in, ISS; IEA; ISO
- Epc1: located in, NAS PMID:14966270; EXP PMID:28694333; IEA; ISO; 1 more
- Synpo2: is active in, IBA | located in, EXP PMID:11673475; EXP PMID:16309678; IDA PMID:17923693; IEA; 1 more
- Magoh: located in, NAS PMID:21289489; IEA; ISS; ISO
- Gmeb1 (glucocorticoid modulatory element binding protein 1): is active in, IBA | located in, IDA PMID:10692587; EXP PMID:31175277; IEA; ISO
- Onecut1: is active in, IBA | located in, IDA (part of epithelial cell; part of dorsal pancreatic duct of pancreas body) PMID:15548585; IDA (part of epithelial cell; part of ventral pancreatic duct) PMID:15548585; IDA (part of epithelial cell; part of dorsal pancreatic duct of pancreas tail) PMID:15548585; IDA (part of acinar cell; part of pancreas) PMID:15548585; 6 more
- Esrrb: is active in, IBA | located in, IDA PMID:18472334; IDA PMID:18662995; IEA; ISO
- Ube2n: is active in, IBA | located in, IDA PMID:15383616; ISS; IEA; ISO
- Crabp2: is active in, IBA | located in, ISO; IEA | part of, IDA PMID:27609837
- Tra2a (transformer 2 alpha): located in, IDA PMID:11401487; IDA PMID:28785060; IEA; ISO
- Chd2: is active in, IBA | located in, IDA PMID:22569126; IEA
- Alx1 (ALX homeobox 1): is active in, IBA | located in, IDA PMID:12929931; IEA; ISO
- Syce1 (synaptonemal complex central element protein 1): located in, EXP PMID:15944401; IEA
- Tfam: located in, EXP PMID:8673128; IEA
- Tfeb (transcription factor EB): colocalizes with, IDA (part of macrophage; existence overlaps defense response to Gram-negative bacterium) PMID:27184844 | is active in, IBA; ISO | located in, IDA (part of macrophage) PMID:27184844; IDA PMID:27278822; EXP PMID:32612235; ISS; 2 more
- Crxos: is active in, IDA PMID:23510645 | located in, IEA
- Rel: is active in, IBA | located in, IC PMID:14568984; IDA (part of macrophage) PMID:15220916; IDA (part of T cell) PMID:21874024; IDA PMID:32170099; 2 more
- Cdca5: is active in, IBA | located in, IDA (existence overlaps mitotic interphase) PMID:15837422; IDA PMID:21111234; IEA
- Rfx5 (regulatory factor X, 5 (influences HLA class II expression)): is active in, IBA | located in, EXP PMID:10779326; IEA; ISO

Genes annotated directly: located in, IEA (614):
Zfp709, Afmid, Zfp956, Dpf1, H2al1e, Bop1, Dbx2, Tsr1, Zfp113, Btnl6, Zfp607a, Nudcd1, Tpp2, Uncx, 5730507C01Rik, Map2k4, Dqx1, Sertad4, Taf9b, Zfp53, Dtd1, Sugt1, Zfp566, Hemgn, Spag7,
Zfp174, Pou5f2, Hjurp, Capn7, Zfp772, Zfp202, Fam32a, Mnat1, Lpp, Ncapd2, Taf1d, Ccnb1ip1, Eif3a, Ralgapa2, Nckipsd, Tnfaip1, Zscan18, Lsm10, Rhox6, Mvb12a, Rbm8a2, Dhx32, Zrsr2-ps1, Rps6ka6, Tsen2,
Nol11, Plagl1, Sdcbp, Zfp872, Hoxa4, Zfp947, Spc25, Zfp719, Tinf2, Zfp532, Srsf9, Zfp957, Rnf17, Xaf1, Mrgbp, Zfp663, Zfp991, Sntg1, Zbtb24, Rslcan18, Psmc3, Tada2b, Zfp114, Ddi2, Ogfr,
Mbnl3, Zfp446, Scaf1, Rhox4d, Zscan22, Camk1, Gm11009, Cpsf2, Bicral, Zfp109, Gm14288, Gm9376, Ipo11, Dynlt3, Sh3bp4, Sae1, Hck, Snapc3, Dusp23, AI854703, Tep1, Pak6, Zfp974, Zfp455, Zfp999,
Nacad, Zfp940, Zbtb39, Ssh3, Zbtb44, Nip7, Supt6, Swsap1, Zfp61, Uprt, Ypel1, Tceal1, Fancc, Zfp975, A630001G21Rik, Rrs1, Trim30a, 3300002I08Rik, Ctag2l2, Mex3b, Ranbp3l, Orc6, Samd4b, Kdm3b, Zmat5,
Nol10, Snapc1, Zfp773, Zfp941, Akip1, Frk, Bivm, Rsbn1l, Cchcr1, Tspyl3, Ifi205, Zfp273, Ubash3b, Triml1, Rbm42, Wdr13, Med12l, Pfdn5, Mllt6, Zfp759, Zfp970, Trap1a, Ipo13, Evi5, Tceal8,
Mmp2, B9d2, Zfp449, Mideas, Ell2, Mbp, Cphx1, Harbi1, Tatdn3, Bacc1, Cnot2, Zfp869, Dtx2, Bbs4, Rhox4g, Rhox4c, Zfp874a, Sec14l2, Rhox4b, Gm14408, Zfp1006, Zbtb32, Zfp791, Zfp799, R3hdm4,
Zfp511, Rufy2, Eloc, Sgk2, Braf, Zfp691, Prr13, Clasrp, Eif3g, Elob, Zfp953, Zfp592, Rnf212, Cpsf4, Bahd1, Npepps, Dmtf1l, Sh3bgrl, Trit1, Fancb, Ppp1r7, Kif2c, Zfp936, Anapc13, Zfp189,
Zfp317, Zfp101, Arid2, Rnf146, BC048507, Slc7a6os, Ctag2, Tbc1d1, Rtl3, Invs, Mzf1, B230307C23Rik, Rhox3g, Kbtbd2, Ola1, Cnot8, Zbtb34, Rbmyf4, Hoxd12, Fanci, Cstf2t, Irak1bp1, Zfy2, Pop1, Snrpa,
A430005L14Rik, Abt1, Ssu72, Pkn3, Dtx1, Zfp763, Mllt11, Tatdn1, Phf3, Srsf5, Hadh, Zc3h7a, Cuedc2, Zfp948, Ccdc110, Nxf7, Zmym5, Zfp1008, Xrcc2, Raver1, Pfn3, Zfp286, Zfp955a, Zscan25, Plekha2,
Hoxc12, Rgs20, Zfp420, Stk39, Krcc1, Zfp560, Hlx, Rps6kb2, R3hdm2, Pole2, Ftsj3, Sesn2, Zfp677, Cep164, Sebox, Rbks, Fgf3, Fbp2, Akt3, Zfp526, Vps72, Zfp595, Phf11b, 2310069G16Rik, Ankrd34b,
Mamld1, Cnot3, Zfp459, Faap24, Zfp65, Fbxw24, Tead2, Ercc3, Plcxd2, Top6bl, Eme1, Ppp4r3c1, Pak5, Nol7, Zcchc13, Zfp398, Zfp943, Rhox9, Enoph1, Blcap, Snrnp48, AB010352, Ctdsp2, Phf20, Zbtb26,
Dusp8, Zfp87, Sox19, Unc45a, Med13l, Muc1, Zfp175, Cav2, Rny3, Ifi206, Zfp958, Pou6f2, Notch4, Edrf1, Noc3l, Cables1, Arhgap22, Rsl1, Mapk8ip1, Anln, Ppwd1, Gm35953, Zc3h6, Xpot, Eny2,
Cep162, Atox1, Rnaseh2a, Ino80c, Psmc1, Zfp52, Hira, Zfp93, Rbm39, Zfp7, Usp43, Notch3, Pnck, Stau2, Myoz1, Stpg1, Map3k2, Zfp579, Zfp1000, Zbtb6, Morf4l2, Esf1, Rp9, Zfp280b, Zfp874b,
Trmt5, Spmap2, Zfp606, Ep400, Elobl, Zfp72, Zim1, Zfp964, Ifi209, Rnf11, Eefsec, Hoxb4, Ppp2r5d, Pdcd7, Rngtt, Zfp51, Top1mt, Zranb2, Ankhd1, Ifi203, Gstt1, Srsf12, Nuf2, Bub3, Gm8797,
Slx1b, Trim63, Zfp987, Dscc1, 9030624G23Rik, Dera, Trex2, Cnot1, U2af1, Dbx1, Nfkbib, Csdc2, Prm3, Zfp853, Zfp821, Ranbp17, Ppp4r3c2, Zfp217, Eif3k, Vps36, A630089N07Rik, Lgals7, Nck1, Zzz3, Arl2bp,
Zfp248, Amer1, Zfp235, Sesn3, Prune1, Gemin6, Zcchc7, Snapc2, Zscan29, Ascl4, Hoxc4, 2810021J22Rik, Nr2c2ap, Zfp661, Cdc26, Eps15l1, Filip1l, Snapc4, Zbtb2, Uba2, Gm17067, Tead3, Prop1, Syne1, Cnot4,
AI987944, Oas3, Zkscan8, Narf, Marveld1, Zfp933, Hsfy2, Unkl, Kif4, Serpina3g, Ssx2ip, Wdfy3, Zfp251, Pole3, Zfp959, Btaf1, Thoc3, Arhgap39, Zfp696, Zrsr2, Ctdspl, Zc3h7b, Zfp512, Nicn1, Ddx19b,
Errfi1, Nup205, Zfp790, Hr, Hoxd4, Mif4gd, Hdx, Tceal3, Znfx1, AW146154, Cemip, Ascl5, Hcfc1r1, Rpap1, Yae1d1, Rcor3, Rdm1, Hmgxb4, Zfand2a, Uty, Sfswap, Tk1, Cdc34, Epb41, Vps37a,
Anks1b, Prpf38b, Zfp617, Trpc2, Mtap, Zfp954, Cnot11, Pik3c2b, Zc3h18, Zfp454, Il16, Siva1, Snrnp27, Mex3a, Tsen34, Zbtb25, Ppp1r9b, Zfp382, Fhl5, Hnrnpd, Naa11, Zfp444, Btnl4, Zscan5b, Phlpp1,
Zfp429, Fsd1, Sugp1, Pnrc1, Mgmt, Snapc5, Dnaja1, Zfp740, Rnaseh2c, Tsen15, Zfp623, Tmf1, Pou2af1, Speg, Zfp84, H2al1n, Zfp68, Zfp729b, Tceal9, Sh2b1, Zfp85, Zmat1, Plcd4, Mynn, Mex3c,
Rcbtb1, Tsen54, Dnajb1, Gvin1, Grk2, Ddx20, Tceal5, Zfp94, Zfp180, Rhox4e, Hip1, H2al1m, Zfr, Cnot10, Hdlbp, Zfp414, Nap1l5, Fyb1, Epn1, Ldoc1, Actrt3, Tescl, Ubash3a, Zfp157, Phf11c,
Mpg, Helz, Grk5, Zfp324, Fbxw15, Zfp3, Rnaseh2b, Hmgxb3, Bms1, Zfp108, Rhox4f, Fancg, Pdpk1, Ptpn20, Otp, Zfr2, Spo11, Zfp300, Epc2, Cops7b, Pou3f4, Raf1, Camkk1, Spidr, Zbtb12,
Dmrtc1b, Mphosph10, Zfp997, Magi3, Prrc2a, Smarcc2, Apba1, Ccdc106, Sp140l2, Taf7l2, Asxl3, Btf3, Ino80e, Mri1, Zbtb37, Tnip1, Txnl1, Mns1, Cstf3, Zfp868, Zbtb45, Zfp870, Srek1, Zfp119a, Sh3bgr,
Bmyc, Ctag2l1, Sugp2, Usf3, Cpsf4l, Rpp25l, Stk40, Zswim7, Zfp810, Ipo8, Alyreffm5, Zmat4, Kazn, Wwp1

Genes annotated directly: is active in, IBA | located in, IEA (602):
Gm5141, Tcf24, Trip13, Hoxa11, Gm45871, Zfp938, Zfp952, Cacybp, Gm17655, Mutyh, Etv3l, Pprc1, Zfp930, Erfl, Nfil3, Gtf3a, Zfp583, Zfp871, Stk35, Zscan4b, Hoxb7, Phf11d, Cdk20, Hes3, Obox1,
Ube2v1, Cdkl2, Hoxd3, Dusp2, Zfp820, Hnf4g, Sp2, Irak1, Zkscan4, Zfp13, Gm10033, Lbx1, H2ac21, Msgn1, Lcorl, Foxn3, Irx2, Espl1, Zfp942, Dlx6, Zfp553, Zkscan16, Tle7, Zfp937, Mxd3,
Zkscan6, Batf2, Senp6, Alyreffm10, Stag1, Igf2bp3, Zfp458, Foxd2, Lpin2, Klf3, Zfp383, Zfp971, Ets2, Hnrnpm, Hoxd8, Batf3, Klf17, Kdm7a, Neil2, Rhox3f, Brf1, Rbak, Fgf1, Dmrtb1, Zfp784,
Tspyl1, Zfp865, Hes2, Ccng2, Rbms2, Cdkl1, Nkx6-3, Smarcd2, Jrkl, Nkx2-4, Gm20379, Sp4, Bub1b, Hoxd10, Dmrta1, Sox14, Otud7a, 2010315B03Rik, Cul2, Klf16, Gm32687, Tcea1, Fezf2, Zfp39, Zfp266,
Zfp1007, L3mbtl4, Celf6, Zscan12, Foxq1, Lhx9, Noazfp, Bbx, Zfp981, Zfp612, Sp5, Gm14399, Irx1, Zfp354b, Poldip3, Jazf1, Hes7, H2al1b, Atf7ip2, Zfp658, Gmeb2, Gm21411, Tcf23, Ahnak2, Egr3,
Zkscan7, Nhlh1, Zfp775, Stag3, Hoxc11, Sp140l1, H2aj, Neurod6, Sp9, Pus3, Ddx3y, Uba52, Figla, Thap7, Zfp362, Zfp667, Gm29106, Mtus1, Rbms1, Arid3b, Zfp276, Wtip, Zfp771, Zfp605, Ssbp2,
Zfp712, Psmb9, Lmx1a, Zscan26, Gm35315, Zik1, Zfp995, Foxn2, Xrn2, Zfp267, Ssbp3, H3f3c, Lhx8, Nobox, Rhox2h, H1f6, Tfdp2, Rhox2b, Hivep2, Zfp352, Sox3, Zfp493, Fam50b, Tob1, Hes6,
Irf2, Nr4a3, Kdm4c, Hoxb9, 2610021A01Rik, Zbtb47, Arid5b, Hnrnpll, Prpf39, Lrrfip1, Gm15446, H2bc18, Zfp990, Obox6, Zfp81, Klf8, Gsc, Rfx8, Rpain, Ubp1, Zfp707, Bhlha9, Zscan20, Zfp1004, Sh3bgrl2,
Six6, Zfp473, Ppp1cb, Neurod4, Zfp951, Gm14322, Zfp1010, Scml4, Phf10, Eif1ad, Spic, Oaz2, Bhlhe41, Ino80d, Zfp616, Zfp770, Hoxb2, Rhox3h, Zfp433, Spopl, Nr1h5, Zfp41, Zfp275, Hes5, Rlf,
Zfp980, Fancl, Zfp984, Nr2c2, Zfp977, Zfp35, Obox8, Foxd4, Zscan4e, Zfp184, Zfx, Zkscan14, Zfp978, Zfp62, Rexo1, Pdik1l, Psmb8, Tshz1, Zfp607b, Zfp846, Hoxc9, Rhox3c, Mga, Hoxa6, Rhox2g,
Zfp648, H2al1j, Zfp946, Nfxl1, Zfp534, Rhox2f, Fignl2, Mapk10, Zfp58, Rfc3, Zfp563, Zfp11, Zfp746, Tnpo1, Hoxa3, Safb2, H2ac12, Lcor, Foxl3, Dcaf7, Zfp715, Pax4, Zfp950, Evx2, Zfp507,
Zfp850, Mnd1, Banf2, Obox7, Pax9, Zfp40, Vgll1, Rps27a, Bub1, Dusp5, Rev3l, H2al1o, Chrac1, Hoxc10, Nhlh2, Nkx2-3, Zfp638, Zfp551, Zscan4f, Tceanc2, Zfp976, Zfp760, Zfp653, Zfp386, Zfp2,
Zfp575, Tlx1, Nfic, Zfp524, Zfp334, Zfp329, Foxn1, Elf2, Zfp992, Zbtb41, Zfp558, Ccdc59, B020011L13Rik, Mapk11, Mycl, Nfilz, Zbtb22, Flii, Etv3, Gm14403, Zfp385c, Zfp879, Nkx3-2, Atxn1l, Zfp112,
Zfp960, Ippk, Maff, Zscan4d, Hoxb13, Zscan2, Gm2381, Thrsp, Zfp867, Zfp683, Zfp82, Dmrtc2, Gpbp1l1, Foxj3, Zbtb43, Zfp982, Zfp182, Zfp28, Sall2, Zfp582, Tef, Zfp120, Zxdc, Zfp503, Hoxb3,
Nkx1-1, Ppp6r3, Rhox1, Zfp994, Zbtb10, Lbx2, Wac, Lhx5, Zfp213, Lin54, Zfp873, Zfp358, Fezf1, Sltm, Zfp160, Gm14444, Hsbp1, Zfp599, Dmtf1, Zfp945, Ccnk, Zfp30, Zfp26, Plag1, Etv2,
Zfp626, Gm14418, Irx5, Zfp169, Zfp979, Tspyl5, Tigd2, Ubb, Gm6871, Lhx4, Barx2, Rfc4, Nfx1, Mapk12, Ranbp6, Psmb10, Hoxb1, Foxr2, Gm3604, Mis18a, Zfp287, Ppp1r8, Tfap2d, Zfp426, Zfp14,
Lyl1, Ptbp3, Nkx2-6, Tcea2, Zfp882, Hoxc5, Neurog1, Phf11a, Zfp672, Zfp931, Zfp955b, 2610008E11Rik, Gm7072, Zfp46, Zfp457, Ncoa7, Zfp472, Zbtb3, Zfp758, Zfp410, Ebf2, Zfp985, Padi6, AU041133, Cdx4,
Zfp708, Zfp229, Gm14325, Msx2, Ebf4, Klf12, Ncoa1, Mob2, Ovol3, Tshz2, Zfp442, Irf6, Egr4, Ubxn7, Zfp788, Hoxc6, Polm, Zfp647, Tbx4, Olig1, Hoxb8, Zfp345, Zfp825, Zfp60, Gm14295,
Psmb11, Nkx2-9, Ccnc, Zfp641, Khsrp, Zfp597, Zfp735, Zbtb46, Olig3, Zfp280d, Hmx2, Gm14443, Tle2, Bhlhe23, Irx4, Kifc5b, Zkscan5, Zkscan1, Creb3l4, Ak6, Ubc, Zfp654, Zfp983, Cdca2, Rhox7b

Identifier: GO:0005634
Synonyms: cell nucleus
Parent terms: is a intracellular membrane-bounded organelle
Child terms with annotated genes: nuclear envelope (553); nuclear microtubule (1); nuclear lumen (5894); nuclear inclusion body (13); germ cell nucleus (32); megasporocyte nucleus (1); pronucleus (24); nuclear protein-containing complex (2405)
